# hereditary spherocytosis type 4

Organism: Homo sapiens
Source: Rat Genome Database disease ontology annotations
Evidence codes: EXP inferred from experiment; IAGP association of genotype and phenotype; ISS sequence or structural similarity

A hereditary spherocytosis that has material basis in an autosomal dominant mutation of the SLC4A1 gene on chromosome 17q21.31.

Genes annotated directly (2):
- SLC4A1 (solute carrier family 4 member 1 (Diego blood group)): EXP from CTD; IAGP from ClinVar; IAGP from OMIM; 9 more
- SLC7A7 (solute carrier family 7 member 7): IAGP from ClinVar PMID:18716612

Identifier: DOID:0110919
Synonyms: hereditary spherocytosis 4; HS4; SPH4; spherocytosis type 4
Parent terms: is a autosomal dominant disease; is a hereditary spherocytosis
